Organism: Homo sapiens
Source: MSigDB 2026.2.Hs, GO cellular component

Members (5):
- INSIG1 (insulin induced gene 1)
- INSIG2 (insulin induced gene 2)
- SCAP (SREBF chaperone)
- SREBF1 (sterol regulatory element binding transcription factor 1)
- SREBF2 (sterol regulatory element binding transcription factor 2)

Gene list: GOCC_SREBP_SCAP_INSIG_COMPLEX
SREBP-SCAP-Insig complex
Exact source: GO:0032937
